protein modification by small protein removal (GO:0070646)
Danio rerio, FishEnrichr library GO Biological Process 2018

Set type: genes annotated to a Gene Ontology biological process

Genes (32):
atxn3, bap1, cops5, josd1, josd2, otud6b, psmd14, senp2, senp3a, senp3b, senp5, si:dkey-21c19, stambpa, stambpb, stambpl1, uchl1, uchl3, uchl5, usp12a, usp18, usp25, usp28, usp30, usp40, usp44,
usp46, usp47, usp7, usp8, uspl1, wdr48b, yod1
